Organism: Homo sapiens
Source: Harmonizome dataset CCLE Cell Line Gene Mutation Profiles
Set type: cell line
Association: gene-cell line associations by mutation of gene in cell line
Measurement: gene mutation by hybrid capture sequencing

Genes (101):
AAK1, ACACA, ADAM28, AFF3, AKAP12, ALDH7A1, ALPK1, ALPK2, ALS2, ARAF, ASPH, ATRX, BIRC6, BLK, BMP2K, BMP4, CACNB2, CAMKV, CDC7, CDH1, CDH11, CDK11B, CEP43, CHRNA3, CLTCL1,
COL1A1, CXCL12, DACH1, DDR2, DMPK, DOCK3, DPYD, F8, FANCL, FLI1, FLNA, FMN2, FN1, GRIA3, GUCY2C, GUCY2F, HIF1A, HNF1A, ILK, ITPR2, KAT6B, LCP1, LPP, MAML2, MAML3,
MAP3K1, MAP3K14, MAPK14, MCL1, MCM3AP-AS1, MECOM, MRE11, MYLK, NAV3, NCAM1, NEK3, NEXMIF, NFIA, NIPBL, NLRP3, NPM1, NPR1, NR1H2, PAX3, PAX5, PGR, PIK3C2G, PIK3CB, PKHD1, PRKCA,
PRKDC, PTEN, PTPRT, PTPRU, RAPGEF2, RASGRF1, RB1, RICTOR, SEPTIN9, STAT1, STK31, STK39, SULF2, TCF21, TEC, TLK1, TMEM123, TPO, TRIM33, TRPS1, TTK, TTN, UHMK1, ULK4, VEGFC,
WNK3

Set: NCIH2081
disease: carcinoma; classic small cell lung cancer (lung primary) (Cell Line Ontology, CLO_0008046)
